Organism: Homo sapiens
Source: GTRD 20.06 (part 6 of 9)
Method: at least one ChIP-seq meta-cluster of the factor in the promoter, -1000 to +100 bp from the transcription start site

Bound genes, continued:
TWIST1, CREB3L2, LOC124904802, TULP1, AC007497.1, SPTLC2, CHMP5, MIER1, ARRDC1, TDRD7, ENSG00000272104, FSIP1, CLCN2, ENSG00000275406, ACSS3, LOC100288097, ENSG00000255052, ABHD6, GALNT6, UTY, AC010997.3, DCBLD1, SEMA4D, LINC00365, ESPN,
TIA1, SLC12A9-AS1, AC025280.2, SPTY2D1, RPSAP31, ARID5A, MALSU1, ENSG00000215237, ZNF713, ENSG00000263307, RPL23A, UBE2J2, ENSG00000182109, ENSG00000280429, INTS6, ZSCAN23, RNF40, SSB, GTF2A1, AC093677.2, LOC107984918, SIRT1, CRYBG1, AC004597.1, ERG,
MTMR7, F2RL2, AL109614.1, AC006027.1, TNRC6C, MMACHC, ENSG00000265008, DENND4B, CCNJ, PCBD1, C7orf57, CLDN14-AS1, ENSG00000267376, RAMP2, UBE2O, SMC4, BBX, LOC101928188, SLC66A1LP, EEF1G, RPS18, LOC401442, AC022400.4, AC013726.1, HSPA1B,
S1PR1, SH3BP5, SNORD115-13, MRPL9, GIT1, TRIM13, ANKRD2, RNU6-370P, MAD2L2, LUC7L3, ENSG00000270814, SLC15A4, CFAP58, YTHDF1, PORCN, FZR1, RN7SL738P, NMU, ENSG00000282527, RPH3A, ENSG00000220871, LINC01278, CD6, AC243829.1, AC012186.2,
ZNF451, KRTAP5-11, RNH1, RWDD1, KEL, TIPE2, CBARP, RBAKDN, AL392086.1, KLHDC2, STARD4, ENSG00000270987, AC244034.2, SLC17A5, HMGB1P7, IPO11, LIMK2, ROGDI, AC026770.1, CDC42EP1, CYP4F3, ENSG00000279735, LOC124906712, SYVN1, TXLNG,
ETFRF1, EEF1A1P45, ENSG00000232947, PPM1E, YTHDC2, TYRP1, PDZD7, ENSG00000244723, XYLB, RPL27, ENSG00000240471, EXTL3, AC007991.3, NATD1, HECW2, GTF3C3, HABP4, IRAG1, AKAP8L, FBRS, PDS5A, RNU6-833P, RIMS3, MRPL33, EAPP,
UQCRFS1-DT, PAPOLG, ENSG00000279840, AC087393.2, MIR155HG, CDC45, LOC124903852, LINC02259, ENSG00000238164, CASKIN1, KIF3C, GTF2I, AP001189.3, ENSG00000244142, CTSB, ENSG00000278020, LMBR1, PLEKHA5, TVP23C-CDRT4, BDP1, ENSG00000251535, SPTSSA, JMJD8, LINC02611, CEP295,
SERPING1, MTND3P21, NAA40, BMS1P4-AGAP5, MELTF, LAYN, MIR3160-1, LOC124900430, PSIP1, ENSG00000267047, RNF135, STX18-AS1, AC099329.1, RNU6-708P, FAM184B, CNTRL, PENK-AS1, ENSG00000270412, MATN1-AS1, MIR1207, ENSG00000232989, TMEM191C, CD59, SNORA33, AC012564.1,
RNU6-743P, ZNF582, LOC101928924, FHIP2A, ENSG00000267299, GIT2, CCNJL, PLEKHF2, ENSG00000227352, CCN1, UBA6-DT, ZNHIT2, RPL32P23, C2orf42, ATP5PDP1, ENSG00000230256, ENSG00000275198, NHLRC3, AC064805.1, AC093620.1, CACNG2, PRDM4, Z99774.1, MGMT, MIR193BHG,
TDRKH, ENSG00000226933, PLEKHA8P1, SNORD100, ENSG00000274977, HMGB2, AL132655.3, MPHOSPH8, DMWD, MIR3202-2, SLC7A7, DSTYK, LMNA, LINC01972, KIRREL1, SNORD3J, DHRS4-AS1, GRHL2, ZRSR2, RAB29, ENSG00000256982, YBX2, PIGP, AC137590.2, PAXIP1,
LY96, ATP6AP2, FENDRR, DSCC1, PCP4, DGKZ, GLIS1, REST, ENSG00000188185, STAM-DT, IFT172, PLK2, MIR4310, CCDC87, AL928921.1, SNORA40, ZNF552, LINC01015, PBLD, TNFSF14, SPATA17, ENSG00000269549, SPARC, GH1, AC015987.1,
OAZ2, FXR2, ENSG00000228709, NCAPG, PIGH, LAMB2, SLC35F6, RAB3IP-DT, ODR4, PALS2, ENSG00000236244, AC097451.1, LINS1, PTPRH, RNA5SP222, AC002310.4, BRD9P1, SEBOX, CCDC187, ANKRD20A8P, AC239799.1, RITA1, MAT2A, HAGHL, DBNDD1,
NBPF3, RNVU1-21, TSC2, RAB4A-AS1, AP001107.3, ZDHHC6, RNU6-237P, TENT5C-DT, RBM23, SLEAR, SYNE3, LINC00501, P2RY6, TRBV25OR9-2, KRT18P41, TEFM, TMEM98, ENSG00000259675, ROCK1, TSN, SUV39H2, AC012501.2, ENSG00000278966, SCARF2, DMRTB1,
GDE1, MAGOH, ENSG00000225448, RPS6KB2, ENSG00000257065, NAALADL2, DLX4, SPIB, AL356130.1, MIR17HG, CP, ENSG00000234043, ELOVL4, AC090206.1, ADGRE3, MCPH1-DT, ENSG00000277496, PLA2G6, LGALS9, ENSG00000196390, LOC388282, PIWIL2, RNU1-103P, HSBP1L1, ZNF462,
ENSG00000233456, WWTR1-AS1, ENSG00000236540, GPR20, MARF1, SRSF1, TADA2B, NR2F2, MPRIP, AFTPH, RHBDD1, LOC100421173, LOC645967, AC010320.1, PSMD2, ENSG00000235685, PI4K2A, ZKSCAN2, ENTPD1-AS1, ENSG00000226912, ADGRL4, RBBP4, SYP, HOXD8, LRRC42,
ENSG00000242736, CYB5A, CLNS1A, HNRNPF, TMEM266, FCN2, WDR33, KDM5A, LRRC58, RESF1, DHCR24, FAM13C, PTBP1, PITX2, LY75, IFITM2, MOCS2-DT, HMGXB3, ENSG00000231102, RN7SL371P, ENSG00000269533, SNORD55, ENSG00000281808, ALOX12P2, FOXK1,
RN7SL154P, IGSF23, ZNF322, SIM1, PVT1, IL6ST, AC003681.1, HSF2BP, EGLN1, LINC02541, MRPS27, GPR161, EFHB, CDHR4, CA15P1, RTTN, ENSG00000280560, RMP24P1, KCNMB4, TICRR, EIF4EBP3, RNA5SP128, IL2RB, GEM, PTPRN2,
HDHD3, DNAJB13, OBI1, CARD14, PLPP5, MED22, CCT8, AC007283.1, NEDD9, PACSIN1, RTKN, BEND3P2, ZNF514, ADRA1A, ENSG00000212952, INTS6P1, GALK1, FCER2, LGALS9C, DIRAS2, DSEL, ENSG00000269859, TBC1D1, ALG5, CCDC83,
NWD2, SFXN4, SYDE1, H4C1, DMXL2, CDK3, AL049775.3, ENSG00000279222, SOCS2, MIR4674, OGFRL1, GSG1L, DGKI, ENSG00000273265, CNBD2, KIF12, C1QL4, RNU6-559P, PDCD6IPP2, EMC2, PPFIBP2, SAR1B, CRLS1, LINC01484, ZNF778-DT,
GPANK1, UTP15, AC106744.2, ITPRID1, AC012560.1, PDGFC, HACD4, NECAP1, CCDC110, POU4F3, XKR5, MIR210, LINC00612, ZNF584, PDE3A, ENSG00000260984, ENSG00000260285, UBE2V1P4, AC121761.2, KIN, ENSG00000283535, NARF-AS2, KCNIP2-AS1, AC100778.2, INTS15,
SCAT8, STON1-GTF2A1L, GHET1, APCDD1, RN7SL346P, CERT1, MIR8059, GYPC, SBF1P1, TRIB2, ENSG00000227110, SIPA1, H3P42, ENSG00000230400, BET1L, KCNIP4, AL356017.1, MAGI1, MEF2C-AS1, PRM3, AL133396.2, CHRNA3, TCTN3, RARRES1, PAQR5-DT,
MEF2D, ABCF2, ENSG00000229947, AC120024.1, ENSG00000112541, MAGI2-AS3, ENSG00000240050, PITPNC1, GABRA5, HYI-AS1, CATSPERE, ENSG00000230124, CT66, GBE1, ENSG00000278342, PRKAB2, ENSG00000263627, ENSG00000249421, KIF3A, PC, AL136172.1, LIPT1, ZBTB7C, AC008115.4, LOC124903670,
TSR2, MYL6B, CLIP3, GNL3L, TSPAN7, WASHC5, ZBTB2, PTGIR, LINC00469, ENSG00000267422, SCARNA2, ZNF622, AC007656.2, PIGN, NPTXR, AL356740.1, SS18L1, ENSG00000254610, LOC124902542, MRPL4, NOTCH1, AC100830.2, RNU6-466P, PHF2, CNP,
SCUBE3, PNRC1-DT, TRAPPC1, HAUS1, MIR422A, PANX2, NOL11, IL27RA, AC011005.4, NEDD4L, ASPSCR1, ITGA4, AC097372.2, HINT2, NMRK2, ZFP37, ENSG00000230146, AC243571.2, MIDEAS, NKAIN2, CENPP, MIMS1, TMEM115, KIR3DP1, KRTAP10-7,
SURF4, SHOC1, RNU6-118P, LFNG, SPC24, ENO1-AS1, PIGX, DRC7, ENSG00000232789, RNU6-148P, MAPK10, LOC124903629, ENSG00000215512, ZNF33A, C11orf21, MIR4638, EXOSC3, MIRLET7I, USB1, RPL10P15, ZNF516, SLIRP, TOMM22P6, ZKSCAN8, LONRF3,
FTH1, ENSG00000259171, H1-1, AL450469.1, LOC124900275, RNU6-693P, TRMT10BP1, HSF1, FBRSL1, ENSG00000223797, PRKAR1B, TTC33, NDUFA12, USP36, FAR2P2, B3GAT3, CPT1B, DACT2, SNORD13, RNU5F-3P, ZNF225, RBM33, LOC101927839, COCH, NME1-NME2,
ENSG00000279018, PDCL3P6, LINC00968, MAF1, CLPB, OR10G8, PPP6R2, HECTD3, MIR6781, POLRMT, CDC42EP2, SUSD4, EPCAM, ENSG00000204685, SH2B2, ENSG00000255439, AC079790.1, AVPI1, SIRAL2, CEBPA-DT, TJP3, PPIAP56, GOLT1B, SPCS2P1, IDH1-AS1,
ZNF565, SLC18A1, NEK4, ENSG00000272195, ENSG00000184523, RAB25, TSEN34, ENSG00000235189, MIR4795, LNCATV, ZNF559, ENTPD6, AC011455.1, CCL2, AC005229.4, AC068831.6, ZFP1, MOB3C, ENSG00000237601, MIR607, ENSG00000250602, RAB44, ENSG00000216519, MAD1L1, ENSG00000266913,
ENSG00000268744, MAPK7, TOMM40, AL355490.2, CCDC86P2, PPAT, AP005137.2, MED7, LYRM9, SMAD2, CRIP3, ENSG00000260342, ATP23, TTTY14, LDLRAD4-AS3, ENSG00000260450, ZNF485, FZD4, WSCD1, HIC1, MALAT1, SPAG4, SNORD116-23, ANKRD31, STYK1,
AC008522.1, VPS13B, CEACAM18, DIMT1, SLC17A9, HEATR3, POC5, RN7SKP35, PTPRA, C16orf86, FRG2C, GPR137C, STRADA, AC011498.3, TAF1, UBXN10, ENSG00000249307, TSEN54, RAB36, WDR17, AL161645.1, SAMTOR, PRR7, LOC124904795, DOK3,
ENSG00000279466, ENSG00000270876, AC008875.1, TSTD3, NBPF14, AC112907.1, CLSTN1, ITGB3BP, IFT57, ENSG00000182057, PITX1-AS1, ENSG00000271576, CER1, RMDN1, GPATCH8, BCDIN3D-AS1, MIER2, AC008592.2, FLT3LG, GINS3, SH2D4A, GCC1, ENSG00000272969, WT1, CEP135,
RPLP0P10, PEX13, ATRN, TFPI2, ARFIP1, MIR6090, BCKDHB, HS3ST3B1, AP001970.1, WDR87, PDZD4, AC022916.1, BRIP1, AL513523.3, ENSG00000274086, SNX17, COPZ1, RNU6-608P, ATM, AC078846.1, METTL4, NPAT, MARK3P1, TRIM67, OAT,
LNPK, MIR7153, MDH2, AC023510.1, ANKRD28, BLTP1, FBXO3, AC093904.1, SWT1, ENSG00000277112, ENSG00000254010, MIR4777, FCGR3B, RNU6-9, ENSG00000225806, ENSG00000241889, MEIOC, MIR1293, UBA52P9, P3H2-AS1, ENSG00000248209, ENSG00000228330, SRD5A1, PLCB4, ENSG00000274664,
RAD21-AS1, AGBL3, TLE4, ST6GAL1, PAN3, MT1X, CRYBA1, ELOVL2, AC009133.4, ZNF3, PPT2, CDS2, BICC1, SRL, STIP1, CHAC1, INVS, ZNF251, AQP6, C5orf63, PLCH1, LSG1, LINC02352, ATL2, DESI2,
AC084018.2, COL12A1, POC1B-GALNT4, ENSG00000237166, ENSG00000273049, RNA5SP60, ENSG00000269907, TOMM6, WLS, FKBP2, LTV1P1, NBPF26, MAP1LC3A, NOCT, PLEKHB1, ENSG00000220908, NECTIN1, ELMOD2, MON2, KMT2B, STXBP4, RAP1GAP, MAP7D3, MSL3, ZDHHC19,
ENSG00000278773, ENSG00000279281, PCDHGB5, ENSG00000273734, MOV10L1, AATF, ENSG00000226515, ZNF844, ENSG00000230555, GCOM1, FDFT1, ANKRD22, PARP9, TSPAN9, ENSG00000239500, CBX8, NUMA1-AS1, FCRLA, CCND2, PDE1A, MYH7B, ENSG00000280303, ENSG00000267314, ENSG00000176343, ENSG00000275915,
EML3, ALOX12, TTLL4, MTIF3, ENSG00000183688, CHTOP, TRIM44, ENSG00000253216, FAABTP, MORN2, ENSG00000259350, TEDC2, ENSG00000228242, WDR76, ZNF433-AS1, FXYD1, H3C10, CNTN5, TTC19, COQ10A, CYYR1-AS1, LINC01960, RFXAP, ARHGAP27, ZMYND12,
XKR9, ENSG00000158747, MAP3K2, ENSG00000233871, QTRT1, PRKD2, STRIP1, CABP7-DT, PNPLA6, GPX8, TMEM192, LONP2, VPS72, ENSG00000234961, ENSG00000176124, EMSY-DT, CDH4-AS2, MIR219A1, NUDT2, AMN1, SLC22A8, AC245014.3, ENSG00000271119, PLXNB1, MRPL12,
AC093152.1, HLA-E, SFXN5, CCDC81, MIR4435-2, GALNT16, SRPK1, DUS3L, HSPA9, BTN3A2, MIR574, AC009570.1, LOC124904544, LRP5, ENSG00000275540, NUP107, SERPINA4, AC078789.1, GPR158, GLRA1, MIR181A2HG, STAU1, PIP4P2, KBTBD13, ZBBX,
IGLV6-57, ARHGEF10L, PDRG1, ASNS, INTS14, CACHD1, ENSG00000279491, LINC01585, FAM120A, ZNF718, AC093512.1, ENSG00000224167, DOCK11, ITM2BP1, ENSG00000228525, TUBGCP2, C11orf71, GALNT1, BRINP2, CUL4A, RHEBL1, NCOA6, CALHM6, DDX10, AC103843.1,
ENSG00000231567, ENSG00000272192, ENSG00000261606, CCNB2, CDKAL1, TBC1D13, ENSG00000260249, GAPLINC, AC091965.1, MREG, LOLI1, DLG5, RCVRN, TNRC18, TRBV29OR9-2, PRKG1, CYB5R4, ENSG00000215067, CNTROB, RPL7L1P21, SETD5, KIAA0319L, ENSG00000255513, MIR3649, TGFBRAP1,
ENSG00000266989, UBA5, PAFAH1B2, ENSG00000228460, ENSG00000225746, ENSG00000267191, TIGAR, RBIS, AL122125.1, NRIP3, DSCR9, HSPE1P26, XPNPEP1, CCDC9B, SORBS2-AS1, SLC16A7, CREG1, PUDP, ENSG00000220739, ENSG00000279992, DUSP8, IGSF21, HYAL1, SLC2A1, TAL1,
RNU6-924P, LOC105375743, LAMTOR2, AC013640.1, PILRA, NLRP14, AGER, PEX11A, PRELID1P7, LRRC1, C9orf85, TTC39C-AS1, ST8SIA6-AS1, AL133499.1, KRT10, HSPA5P1, LDLRAD3, SRP68P2, ENSG00000279126, GINS4, RBM27-POU4F3, AF111167.1, AC068768.1, ENSG00000267097, RPS10P6,
MRGPRX1, OXER1, ENSG00000264663, AHRR, H2AC8, RNF19A, ENSG00000267717, WWC2-AS2, PHAF1, RBM22, SYK, INO80E, LINC01895, ENSG00000254554, TRBV27, PIK3AP1, ENSG00000229931, MRPL41, ZNF547, DTYMK, ENSG00000270354, AC011500.3, KLHDC3, MFAP4, ENSG00000259522,
LLPH-DT, OLFM3, EIF1AX, MCRS1, CTB-30L5.1, PARVG, TMEM220-AS1, RPL5P33, METTL2A, ENSG00000282278, AC137630.3, KRTAP23-1, PPP1CB, ELOF1, AXL, BICRA-AS2, P2RX7, DDA1, ENSG00000250666, UTP20, UBE3D, TNFSF4, DPYD, STARD10, ENSG00000186743,
NAA60, ZNF585A, ERI3-IT1, AQP4, AQP5, CLEC1A, SUSD3, RPL19P11, AC092687.3, ENSG00000277460, LOC101928266, PXMP2, ENSG00000233203, FBXO11, AURKA, IFT38, RAPGEF3, LOC100130602, CWC25, TMED9, PDCD6, ZNF230-DT, PROM2, ENSG00000251675, AC000035.1,
NAA25, DPP10-AS1, BAZ1A, ENSG00000271138, LOC124905067, RPL39, LOC107984948, HAX1, RNU6-1276P, LONP1, MIR130A, HILPDA, RBL1, ENSG00000124593, ENSG00000278922, NEK5, SSC4D, ABHD2, DLST, TMEM218, BRCA1, ATP6V0A4, AP006333.2, CHROMR, AMACR,
SULF1, KCNS3, PCBD2, LOC105370103, MORC2, GOLGA3, RCBTB2, OR6A2, ENSG00000280032, CCDC7, LINC01143, RASGRP1, UGT1A12P, SLC22A1, PDHB, ZNF695, CDH23-AS1, LINC00910, CNN3, ENSG00000230703, NFIX, ENSG00000236816, XRCC3, DIRAS3, ENSG00000277108,
LINC01973, ENSG00000181741, ABCF1, RWDD3-DT, ARL5C, TRBJ1-5, SNX4, NEK3, ZNF24, ENSG00000182814, ENSG00000230155, ENSG00000255507, NHERF1, HELZ2, PLCXD1, LINC02985, CARHSP1, MOB4, ACSL4, AC007950.2, UBOX5-AS1, ZNF202, CNPY1, CHEK2, OR5W1P,
TTC7A, CYBA, CSTF3, SCAF11, GOLGA6L7, CLMP, RIOK2, ENSG00000263126, MRPL13, ENSG00000271888, SORL1, TUBE1, SPRR1A, REX1BD, UNG, ADGB, LINC00682, AP005273.1, RYR3-DT, DDX43P3, ASPA, PROSER2, RPL37P10, SOSTDC1, NKD2,
PLAAT1, GVINP1, PLXNA2, GRHL3, APOBEC3D, LINGO1, ENSG00000225510, EFTUD2, TMCC1, AP003119.1, R3HDM2-DT, ENSG00000266786, LCN2, ANKRD50, OGT, KCNA2, LOC105373100, ULK1, CLCN1, BMP3, DCAF1, IKZF3, LINC01581, UNK, FOXN2,
RNU6-431P, RGS1, LINC01409, ENSG00000237323, ENSG00000254348, MAN1A1, PROX1, TRAJ51, SNORA48B, MRPS34, ZFAND2A, MED27, ELOC, AC231533.1, LRRC71, AHDC1, RASD1, ANKRD37, RAB5A, FAM185A, SRPRA, WBP2NL, AGTRAP, WDR77, ACER3,
AL450468.1, LPGAT1-AS1, SSR4, IGHD1-1, ELOVL3, INPP5J, XRCC1, CENPU, AP003064.1, ENSG00000262953, MAN1B1, CHST10, CABP2, EWSAT1, ATP10A, PRAM1, RMP24, PJA1, MIR5695, EXOSC6, ENSG00000230866, ENSG00000272166, GBX2, CFAP100, HDAC10,
FZD9, SPIRE1, PTBP3, ENSG00000260669, MAP3K10, ENSG00000245322, ERAS, ENSG00000279827, FAT2, PLEKHF1, TRIM22, PRDM16-DT, ENSG00000258626, ENSG00000231584, ENSG00000279742, GRIK2, PVALB, ENSG00000203761, ENSG00000258064, FYCO1, AC020910.5, GFRA3, PTCHD4, AC005256.1, TRBV20-1,
PDGFB, KNSTRN, PTCD2, ENSG00000229081, IGHV1OR21-1, P3H2, DPM3, EPAS1, AC004053.1, ATP5MC3, ENSG00000227224, AL132655.2, RIMS2, ADAM22, ENSG00000253893, NR6A1, GLT1D1, LOC107986768, RN7SL812P, ENSG00000226747, CSE1L, MRPL22, RAI1-AS1, TMEM74B, TNFRSF10B,
BFSP2, SP4, MUC13, AL592071.1, CDK11B, AC008632.1, RELCH, VHRT, RNASEK-C17orf49, ENSG00000217372, SRGAP3, ENSG00000248480, ENSG00000278896, RNMT, ZNF503-AS2, CCDC86-AS1, SNX16, ENSG00000256108, CARS2, RNF114, SLC49A3, TBILA, ISG15, RPL11, SFTA3,
ADCK5, RPS19P2, ENSG00000232065, TRIM37, CFAP36, NSMAF, SEMA3A, PERM1, RNF32-DT, IFITM10, ARPC2, AL356441.1, TRIM21, MICOS10, EIF4H, USP31, SNORD93, CARD10, PEDS1-UBE2V1, ITIH5, LOC105372441, OIP5-AS1, ZNF571, FAM162A, CADPS,
TCAIM, ENSG00000272400, CCDC86P1, ENSG00000224407, MTRR, COMMD4, TCF12, CCR7, DCUN1D3, MIR623, AC069079.1, TRIM5, NOSTRIN, WTAP, RTL6, CDC6, SNORA5B, ENSG00000279629, LINC01687, ENSG00000215034, AC122129.2, EEF2KMT, FFAR4, ZNF154, CNDP2,
RPL26P27, ENSG00000184617, LINC02328, ALKBH4, OR4D6, PCDH15, SNX7, PLA2G2A, NOXA1, PDE4A, IFIT1, SNORA60, PLD6, AC016831.1, CAMK2D, ZC3H11A, AC008543.5, FKBP4P6, GADD45A, ENSG00000218226, ENSG00000258446, SOCS1, LIMCH1, KRR1, GRPEL1,
AK4, DST, LRRC3-DT, CFAP91, RNA5SP456, SPIN3, RNA5SP260, RYR1, ENSG00000236894, UBE2D1, GDPD2, ZBTB32, ENSG00000251296, TULP4, RNF44, ENSG00000272562, MDGA2, ENSG00000266673, AC118755.2, AC124283.1, AGO4, ANAPC15P2, ZIC1, CCDC17, LINC03053,
RGSL1, CCNG1, BZW1-AS1, FEM1A, AC012313.9, RN7SKP8, TSSK2, ATP2A3, FAM169A, KRT1, RNU6ATAC14P, ENSG00000283582, ENSG00000250031, ZNF835, ARAP3, ENSG00000281969, TRAF3, RNPEP, TP53I11, ENSG00000126861, OR51A9P, DNM1, FAM234A, AL034428.1, ZC3H12A,
SNRK, NFX1, ZNF346, OR10AA1P, ENSG00000226973, ENSG00000279829, GPA33, ENSG00000249599, LOC124900352, NAF1, CAPN13, AC136475.5, USP46-DT, ENSG00000250634, ENSG00000267905, FAUP4, USP11, CST9LP2, IP6K1, COPZ2, TNFSF13, CCDC122, AC004771.3, RUVBL1, GAS8-AS1,
PTGER3, AC074389.3, CIDEC, RNU5E-1, MIR4498, HOXB2, LINC03189, OCIAD2, CSGALNACT2-DT, DENND3-AS1, ENSG00000260657, ENSG00000269243, LINC01447, IMPA1, ATF2, ZNF140, SLC25A37, ENSG00000259096, LOC105377543, CCDC59, GTF2H2C, CDKL3, DNLZ, SPI1, FAN1,
PAIP2B, AC026620.1, MTHFS, ENSG00000249278, ENSG00000267398, FBXL5, RNU6-949P, SH3BP1, SDCBP, METTL27, ATP6V1F, SOD2, SMURF2, ULK4, AL355974.1, DCAF7, SMCR8, AC012181.2, Z85994.1, DNER, MEAF6, OGDH, INPP5K, OPA3, PRXL2B,
JAK1, ARL2-SNX15, NIPAL3, WDR83, WBP4, LINC01565, ZBED5-AS1, ABCA3, ENSG00000267609, RPL10P12, AC010333.3, MTCL3, AC011466.1, ENSG00000203414, ZNF225-AS1, ZNF227, RHAG, ARL6IP6, LCMT1, SLC26A9, ENSG00000253172, AP000753.1, SPRR2D, OPTN, MIR132,
DCLK1, ENSG00000224442, CDIPT, CD300A, C1S, MT-TM, KDM7A-DT, METTL13, BTNL3, COL25A1, CASC18, BRD3OS, NIP7, GIMAP1, MRPL39, LINC02749, GMFG, ANKRD11-AS2, AC134349.1, S100A10, Z99916.1, LINC01164, ARRDC1-AS1, AC004895.1, LRRC51,
AKAP1, TTC36-AS1, LGALS3BP, RALGAPA1, FAM219A, LAMB1, ZBTB11-AS1, MRPL57P7, FHL2, SKA1, TMEM150B, ENSG00000223799, DPY19L2P3, CD99P1, DIS3L2P1, RPL32P3, AMER1, AK1, ENSG00000228167, ENSG00000225678, CPEB3, ENSG00000253606, AC020978.5, NFAT5, DENND5A,
SLC68A2P, LOC102723701, YARS1, GDF11, ENSG00000272259, C20orf203, MRPS25, C14orf39, ZNF296, ENSG00000249973, MYO15A, ENSG00000269038, FAM86DP, LINC02299, SH3YL1, ST3GAL1, TRIM61, GFPT1, ENSG00000232305, CSMD1, AC017104.1, TSC22D2, ENSG00000261580, HSPA4, PLXNA4,
TSPYL4, PHF10, NLRP5, ABCC1, MIR1271, PPP4R1, SLC26A7, ENSG00000267764, AL358876.2, NUP37, HAS2, SEMA7A, FAM151B-DT, LNCMB1, ENSG00000261832, ITPRIPL1, C10orf88B, LOC124900369, CBX5, PSMB1, DAG1, RNF166, AC017104.3, CDC25B, FASTKD2,
SESN1, COBLL1, NUAK2, AC055717.2, CPEB2-DT, CCDC60, PRDM15, PGLS-DT, ZIK1, GPC3, ENSG00000249116, ZDHHC14, CSTPP1, MAP7-AS1, MIR4276, MPPE1, BROX, RGS13, EIF1, GLUD2, PTCSC2, TM9SF1, CD36, HYOU1, VGLL3,
ATG101, TMEM11, HTR1A, CELSR3, GPAM, GPR173, VDAC2, MIR365A, SLC36A3, PUS7, INPP5A, SLC2A9, AL158847.1, ASS1P1, ERP29, PARM1, P4HA2, RHOJ, CORO1B, AC010201.2, ENSG00000229766, FAM13B, SLC2A6, PLPP1, AC120498.9,
LINC00254, ENSG00000253410, ENSG00000205464, C16orf46, ENSG00000273654, TMEM126B, DRC3, ADGRB1, AFG3L2, LDLR, AC008572.1, AP001615.1, C11orf42, AC021188.1, TGIF2-RAB5IF, ENSG00000267594, MGAT2, SLC25A14, LINC00954, PREPL, CSRNP2, DPYS, AC026202.2, LOC100420981, ID2-AS1,
SLC13A4, ATG4C, PRP4K, ZNF286B, SLC44A3, RNU4-73P, EIF3E, YIPF6, TMEM222, IDI2-AS1, ENSG00000274430, ATPAF2, RNA5SP493, ENSG00000280544, DUT, ENSG00000258461, DNMT1, MINDY2-DT, NADK2, ENSG00000214533, UBE2E1, LINC03143, ECE2, MEI1, LRFN5,
WDR35-DT, GPM6B, ZEB1, LINC02538, SEL1L2, BHLHA15, DDX19B, PSMA3, ENSG00000235808, PLEKHA2, GABPA, LINC00629, APH1B, ENSG00000234571, ANXA13, NDUFAB1P1, ARHGAP25, TDRD1, SERINC5, CBX7, ENSG00000235924, FCF1P4, ENSG00000269026, LOC105376292, AL121772.3,
SORBS3, DDX23, TMEM272, ENSG00000267986, TMEM144, SLC39A10, ENSG00000198788, UBAP2L, GNB1-DT, FAM228B, PDZD2, PCNT, AC006483.2, TRIM10, LINC01480, ENSG00000227799, ENSG00000251440, REL-DT, MBD2, HLF, TPPP, NKX2-8, ALAD, TUT1, UFSP2,
INTS1, ENSG00000279140, CUX2, ENSG00000261416, DHRS13, ENSG00000213888, USP47, HNF1A-AS1, AC083880.1, BIK, EFHD1, HACE1, JUND, PITPNM1, OTP, YAP1, MRS2P1, BTN3A1, GCNT2, AC087388.1, GAR1, RNLS, EFR3A, ENSG00000249149, VKORC1L1,
ALDH3A2, LOC105371430, C4orf46, TMEM50A, MIR4323, MAP3K11, SRRD, DHX35, SNHG18, ENSG00000237194, THUMPD1, RNU5F-1, AL158801.3, MVK, FAM135B, ITGA9, MIR3163, MAFK, LINC03209, FLJ30679, TMEM267, C1orf74, CCDC50, LRRD1, ENSG00000233255,
MARCKSL1, LY6L, TRGV8, AADAT, MAPK6, GREB1, FZD7, AC073288.1, ENSG00000230091, ARHGAP42, BPNT1, CD226, HENMT1, NTNG1, SYCE2, LRRCC1, TTC23, LINC01609, CHERP, WNK4, SPDYA, TRIM6-TRIM34, NOTCH2P1, MYO15B, PRAMENP,
RN7SKP213, TMEM39B, ENSG00000267173, STPG2, ENSG00000235021, PALMD, QDPR, AC114956.1, ENSG00000228903, CEP15, MAP3K9, RC3H1, RAE1, YWHAB, CDK16, TTC39B, SNORD116-12, GORASP1, AC005759.1, TMEM131L, RPS15AP6, NT5DC4, TMEM179B, MIR3667HG, ERN2,
SH3TC1, LINC01234, DNASE1L2, ENSG00000261485, LOH12CR2, NPR3, SNAPC1, SPP1, OVAAL, ENSG00000119812, TCOF1, PRPSAP2, ADNP, GPRASP3, RNA5SP96, CHPF2, DDX60L, KCNJ10, GATA3, ENSG00000235237, SKA2, FKBP10, NDUFV3, MIR6810, DLX2,
ENSG00000272455, TTYH2, ENSG00000228801, ESYT2, SPATC1, PPP2R1A, OTUD4, SMCO2, PLXDC1, CDC42EP3, GCDH, ATOH1, CLCN4, POPDC1, LINC01779, PRPF31, DACT3, MEIKIN, FAXDC2, MIR4309, NOB1, RNA5SP162, RN7SKP3, CARM1, CCL24,
ARHGAP6, RAB3GAP2, CCS, SLC35A4, APOC1, RNU6-304P, ENSG00000237265, ABAT, TBC1D31, ENSG00000274748, CITED4, SLC9B1, SLC1A5, NUDCD2, ZNF593OS, GSTM4, TRIP4, TRMT61B, AP000781.1, C1RL, LINC03040, AF001548.1, LOC124904634, AC011442.1, ENSG00000275929,
LOC100287290, ENSG00000224357, CEBPG, SQSTM1, TRCR1, CLIC5, SNORD1A, ESCO1, RN7SKP272, CYTIP, GCKR, DCTN6, LOC101927608, ZFPL1, FAM240A, ERICH6-AS1, RN7SKP160, TPSB2, NEDD4, WAPL-DT, PRKAG2, BICRA, SPINT1, AL355303.1, DCST1-AS1,
RACK1P2, COX14, PIGG, U2SURP-AS1, KAT2A, ENTPD2, SLC25A4, BNIPL, TNFRSF25, RLF, RB1-DT, TRBC2, LOC124906209, SHE, MYL11, RPL31P11, FBXL8, LINC00487, MIR4293, ATP5F1E, HOMER1, ENSG00000279683, TPP2, USP15, BAK1,
AC018552.3, MPC1L, FAM131B, WASF5P, KRT42P, SLC10A3, SYNPO2L, FBXW8, RNY4, WSB2, PGGHG, RPL31P64, CRIM1-DT, ADRB1, SNHG21, MED25, CDIP1, TTC17, AL031118.1, MIR181C, PPFIBP1, SNX27, AC069234.2, HINT3, HMGB3P22,
NEFM, CBLN3, NANOS3, PLEKHG5, FOXN1, ENSG00000280167, ZBTB49, LOC100506474, ENSG00000270136, ENSG00000183929, KPNA4, MAPK9-DT, OSGEPL1-AS1, LINC01258, RPL8P5, RNU11, ZCCHC24, CIDEB, ZNF496, PSMD12, BMPR2, ADCYAP1, ENSG00000223967, OCEL1, ZNF221,
TRIML2, CCDC93, AC064852.1, APBA3, AL591623.1, MIR6792, NGDN, EEF1A1P4, UNC5A, ZNF486, ENSG00000283515, AMDHD1, ENSG00000283010, RPL31P23, FGFBP3, RPL36AL, LINGO1-AS3, ENSG00000201428, EPS8L3, KRT36, FKBP8, BBS9, SAMD10, HDAC11-AS1, ENSG00000231799,
PAQR9-AS1, SGTA, LOC101928893, TRBV5-3, RNU6-835P, TMEM275, FCSK, DIO3OS, JPH2, ENSG00000188365, SLC16A10, PPCDC, ZFP57, SRF, SNORA71D, ENSG00000111850, HNRNPH3, ENSG00000226435, SEC22B, ENSG00000223899, MIR6815, TRIM4, HSPA1L, C22orf39, AL050403.2,
SRSF5, NUDT21, MANEA-DT, FMR1-AS1, FBL, HMX1, ACTR5, DUS4L, ATP6V1G2-DDX39B, ENSG00000271656, AMBP, IRX4, MRGPRX4, ITPK1, ENSG00000253698, HK1, AC009093.6, BX284668.6, EEF1AKMT1, DCTN5, HNRNPC, EXOC1L, RAD54L, FDXACB1, MLXIP,
ENSG00000279713, PRG3, EFCAB11, IKZF1, ENSG00000272647, RNU6-277P, ENSG00000231513, ENSG00000233509, MOB1A, CYP2S1, HSPE1-MOB4, CCDC28A-AS1, SHANK2, WASHC3, MSC, ENSG00000262962, INPP5E, TMEM219, MIR4421, RPL34P29, ENSG00000283141, CCDC88C-DT, ENSG00000271511, ZNF880, SLC7A5,
ENSG00000228770, ARID2, ENSG00000255139, ZNF236, IGHV1-18, ZSWIM8, MSRB3, JADE3, MIR1-1, ENSG00000214264, PIGF, VEGFB, UBXN6, AC004917.1, AC004702.1, PCDHA11, RNF6, ENSG00000203709, DOCK10, SLC16A3, RTKN2, ZNF814, PJVK, ENSG00000279725, CCDC169-SOHLH2,
ENSG00000229023, AEN, LOC124904917, HK2, AL162258.2, ENSG00000254427, DPP10, SRI, SNX8, LRRC8C, FFAR2, CDC42, SNHG5, RB1, ENSG00000279590, AP002478.2, AP001267.2, MMGT1, CEP128, ENSG00000223721, SRSF8, NDUFS8, AL356414.1, FAM174A, SCML2,
AL583722.3, LRRC14, LTBP4, LOC101929566, AC009309.1, CLTB, RN7SKP285, RUSC1-AS1, YIF1A, ZNF207, KRT9, RN7SKP297, KNL1, CFLAR, MASP1, TIMMDC1, AC018761.2, ENSG00000234967, ENSG00000237797, LDB1, ENSG00000267827, CFAP52, BTNL12P, DHH-AS1, NPTN,
RBM46, AL353604.1, SMYD3, ADAM11, RPS15, ENSG00000256171, ENSG00000280331, TOGARAM1, ZSWIM1, G2E3, CLDND1, GYPA, WSB1, COX5A, NHERF2, ADSS1, HOXA6, FLVCR2, MOSPD2, GPR148, RAPGEF1, DNAJC19P4, GPR157, XRN1, FAM86B1,
ENSG00000270807, PRDX3, ENSG00000241022, ATF4, LINC02615, ENSG00000217801, RNA5SP240, FCN3, WDR36, ENSG00000249746, ENSG00000257924, ENSG00000253227, FAM86JP, SPATA2, MT-TF, ENSG00000237980, AL606970.1, ENSG00000179038, PCDHGA11, DPY19L4, ENSG00000206828, PILRB, ENSG00000221990, CHAC2, LOC100507250,
PTTG1IP, FOLH1, KAT8, BEGAIN, ENSG00000276530, TRUB1, ENSG00000248817, AC009522.1, ENSG00000186704, HEXIM2, USP28, INHBA, FMC1, GLUD1, ANTXRL, FLRT3, ENSG00000214695, RAB8A, FREM1, NBPF11, GRAMD2A, CCDC140, NXT2, AL139120.1, NBEAL2,
AC096992.2, LINC00942, ZMAT2, FOCAD-AS1, TSSK3, ENSG00000249183, KCNC4-DT, LINC02757, SLC22A16, PITPNA, LHX5, ZNF232-AS1, IFT52, RN7SL3, POP5, CRB2, PCMTD2, ZNF215, GATA3-AS1, NFATC1, CARS1, RAD51-AS1, WASF3, ARFGEF1, CCDC125,
URB2, KCP, BRPF3, SYN2, STK17B, C4orf36, DYRK3, ENSG00000215790, RNA5SP88, HOXC6, AC092119.3, CD276, TUBA1C, PRKD3, ENSG00000258570, ENSG00000273167, FBXO45, DCTN4, FZD8, RPL26L1-AS1, SNORD48, IL15RA, LEMD3, ZNF677, COL20A1,
TSPY26P, ZNF684, SLC1A4, ENSG00000267019, KCNK9, GAL, AC090587.2, MIF, UCN3, ENSG00000257818, UBXN7, RECQL5, CD177, EBPL, SYNCRIPP1, GTPBP4, ENSG00000232015, CABLES2, ENSG00000274322, RNF212B, MIR6819, PLAC9, EPC1, MIR100HG, TRMT10B,
PARP1, AC009950.1, JADE1, SLC4A2, PGA5, SCG3, SLFN5, CCDC180, GIMAP2, FAM32A, SAT2, ENSG00000257221, AC093010.2, PPL, HNRNPUL1, TPX2, BEX1, ENSG00000279227, ENSG00000260352, RDH10, CRYZL2P, MTMR14, AP001160.2, PRKAR1B-AS1, NOL4L,
ENSG00000204053, FIGNL1, TRAV13-2, ENSG00000254687, MCTS2, ENSG00000228218, WDR11, LOC124900193, CCNH, MIR346, LINC01011, CFAP299, CRTC1, MAP2K7, ENSG00000277119, MARCHF10, IFT80, MAP7D1, AGO3, AC092807.3, LOC646548, STK40, CREB3L4, YWHAQ, LRRC41,
NCK1, ENSG00000274344, SLC47A1, SHISA5, MHENCR, NDUFV1-DT, TERB1, ZNF32, AC019193.2, PTPN2, PGM2L1, ZNF585B, DOK2, CTSF, RALGPS2, AMMECR1L, AL359706.1, THAP4, ENSG00000236790, PIM2, CLDN18, CSNK1G3, ENSG00000124224, AC254633.1, ZNF683,
AC072039.2, AC092431.1, ACTL8, MIR3616, SAP30L, WDR11-DT, TOP3B, ZNF280B, ENSG00000262408, MTCO1P5, COQ8B, ZNF563, LOC100131041, BBOF1, AC138230.1, EFR3B, CDKN2C, APRT, TBX18, SDF4, KIR2DL4, ZNF783, ENSG00000206090, HS6ST1, RNU6-172P,
PI16, NEUROD4, ALDH1L2, PCSK5, ENSG00000223725, TNS1, ANKRD36C, RNF121, JAM3, PSCA, SMCHD1, AC009035.1, SHOX2, CCDC181, CREB3, ZNF268, KIF22, ERCC6L2-AS1, DUSP13B, YPEL1, SCAT1, CLHC1, LTBP1, ZNF445, SLC17A6,
IDUA, FGF5, MMP8, LOC105375614, RUFY1, ENSG00000277966, GPI, RHBDD2, CEND1, SPTAN1, CATIP-AS1, TAF1B, AL023803.3, BSCL2, IGLV1-47, ENSG00000253390, ENSG00000279048, SRSF11, PNMT, ENSG00000267618, CPSF4, C1D, LOC284788, CWH43, ZMAT5

Factor: NFE2 (nuclear factor, erythroid 2)
